retinitis pigmentosa 47
Caenorhabditis elegans, Alliance of Genome Resources disease annotations

A retinitis pigmentosa that has material basis in mutation in the SAG gene on chromosome 2q37.

Identifier: DOID:0110369
Synonyms: RP47
Parent terms: is a retinitis pigmentosa
Evidence codes: IEA electronic annotation

Associated genes (1):
- arr-1 (Beta-arrestin arr-1): implicated via orthology, IEA based on SAG (Hsa)
